Organism: Xenopus laevis
Source: Alliance of Genome Resources disease annotations
Evidence codes: IEA electronic annotation

Associated genes (1):
- catip.L (ciliogenesis associated TTC17 interacting protein L homeolog): implicated via orthology, IEA based on CATIP (Hsa)

Disease: spermatogenic failure 54
A spermatogenic failure characterized by male infertility due to oligoteratoasthenozoospermia, with markedly reduced sperm counts and severely reduced or absent sperm motility that has material basis in homozygous or compound heterozygous mutation in the CATIP gene on chromosome 2q35.
Identifier: DOID:0112335
Synonyms: SPGF54
Parent terms: is a autosomal recessive disease; is a spermatogenic failure
